# cellular response to glucose stimulus

Organism: Homo sapiens
Source: Harmonizome dataset GO Biological Process Annotations 2025
Set type: biological process
Association: gene-biological process associations from curated gene annotations
Measurement: association by literature curation

Any process that results in a change in state or activity of a cell (in terms of movement, secretion, enzyme production, gene expression, etc.) as a result of a glucose stimulus. (Gene Ontology, GO_0071333)

Genes (38):
MLXIPL, GPER1, RAB11FIP2, ADCY8, PRKAA2, PCK2, XBP1, ZNF236, ERN1, TRA2B, OGT, USF1, KCNB1, PDHX, PRKCA, SLC39A14, UCP2, PAX2, RAB43, CYP7A1, PTPRN2, LIN28A, USF2, AGER, IGF1R,
PCK1, RAB11FIP5, PRKAA1, GAS6, RACK1, ZBTB20, RPTOR, NKX6-1, SELENOT, UNC13B, SOX4, PTPRN, CLTRN

Link: http://amigo.geneontology.org/amigo/term/GO:0071333
